Gene list: Zinc Sulfate
Species: Homo sapiens
Database: Harmonizome dataset CTD Gene-Chemical Interactions
Description: A metal sulfate compound having zinc(2+) as the counterion. (Chemical Entities of Biological Interest Ontology, CHEBI_35176)
Link: http://ctdbase.org/detail.go?type=chem&acc=D019287
Set type: chemical
Association: gene-chemical associations by manual literature curation
Measurement: association by literature curation

Genes (105):
- HSF1 (heat shock transcription factor 1)
- BCL2 (BCL2 apoptosis regulator)
- CDKN1A (cyclin dependent kinase inhibitor 1A)
- AIFM1 (apoptosis inducing factor mitochondria associated 1)
- PARP1 (poly(ADP-ribose) polymerase 1)
- TH (tyrosine hydroxylase)
- ALDH3A1 (aldehyde dehydrogenase 3 family member A1)
- SLC11A2 (solute carrier family 11 member 2)
- SRC (SRC proto-oncogene, non-receptor tyrosine kinase)
- DRD1 (dopamine receptor D1)
- ANXA2 (annexin A2)
- PTEN (phosphatase and tensin homolog)
- TRPV1 (transient receptor potential cation channel subfamily V member 1)
- MET (MET proto-oncogene, receptor tyrosine kinase)
- CXCL8 (C-X-C motif chemokine ligand 8)
- SLC39A3 (solute carrier family 39 member 3)
- SLC39A1 (solute carrier family 39 member 1)
- NEDD4 (NEDD4 E3 ubiquitin protein ligase)
- ALDH2 (aldehyde dehydrogenase 2 family member)
- ICAM1 (intercellular adhesion molecule 1)
- CREB1 (cAMP responsive element binding protein 1)
- CASP3 (caspase 3)
- FSCN1 (fascin actin-bundling protein 1)
- RNH1 (ribonuclease/angiogenin inhibitor 1)
- MMP9 (matrix metallopeptidase 9)
- FOXO4 (forkhead box O4)
- VDAC1 (voltage dependent anion channel 1)
- IL1A (interleukin 1 alpha)
- VDAC2 (voltage dependent anion channel 2)
- CSF1 (colony stimulating factor 1)
- VEGFA (vascular endothelial growth factor A)
- DRD2 (dopamine receptor D2)
- MAP2K2 (mitogen-activated protein kinase kinase 2)
- EEF1A1 (eukaryotic translation elongation factor 1 alpha 1)
- ALAD (aminolevulinate dehydratase)
- RACK1 (receptor for activated C kinase 1)
- GNAS (GNAS complex locus)
- RELA (RELA proto-oncogene, NF-kB subunit)
- HSPA1B (heat shock protein family A (Hsp70) member 1B)
- AKT1 (AKT serine/threonine kinase 1)
- MT1A (metallothionein 1A)
- PA2G4 (proliferation-associated 2G4)
- MAPK3 (mitogen-activated protein kinase 3)
- PTPN1 (protein tyrosine phosphatase non-receptor type 1)
- HNRNPA1 (heterogeneous nuclear ribonucleoprotein A1)
- GPX1 (glutathione peroxidase 1)
- LEP (leptin)
- GRK1 (G protein-coupled receptor kinase 1)
- CR1L (complement C3b/C4b receptor 1 like)
- FCER1A (Fc epsilon receptor Ia)
- C3 (complement C3)
- MAP2K1 (mitogen-activated protein kinase kinase 1)
- TRPM5 (transient receptor potential cation channel subfamily M member 5)
- MAPK1 (mitogen-activated protein kinase 1)
- CAT (catalase)
- STAT1 (signal transducer and activator of transcription 1)
- TAS1R3 (taste 1 receptor member 3)
- JUN (Jun proto-oncogene, AP-1 transcription factor subunit)
- SNRNP70 (small nuclear ribonucleoprotein U1 subunit 70)
- IL6ST (interleukin 6 cytokine family signal transducer)
- CCT4 (chaperonin containing TCP1 subunit 4)
- IFNG (interferon gamma)
- ATF2 (activating transcription factor 2)
- ACTG1 (actin gamma 1)
- EIF4A2 (eukaryotic translation initiation factor 4A2)
- HSP90AA1 (heat shock protein 90 alpha family class A member 1)
- IL1B (interleukin 1 beta)
- CYP2E1 (cytochrome P450 family 2 subfamily E member 1)
- PABPN1 (poly(A) binding protein nuclear 1)
- PCNA (proliferating cell nuclear antigen)
- SLC30A1 (solute carrier family 30 member 1)
- HSPA1A (heat shock protein family A (Hsp70) member 1A)
- TNFSF11 (TNF superfamily member 11)
- IL2 (interleukin 2)
- MT2A (metallothionein 2A)
- TNF (tumor necrosis factor)
- IL6 (interleukin 6)
- HSPA8 (heat shock protein family A (Hsp70) member 8)
- STAT3 (signal transducer and activator of transcription 3)
- MTF1 (metal regulatory transcription factor 1)
- OCLN (occludin)
- SLC39A10 (solute carrier family 39 member 10)
- SRSF7 (serine and arginine rich splicing factor 7)
- KLK8 (kallikrein related peptidase 8)
- NFKBIA (NFKB inhibitor alpha)
- SLC18A2 (solute carrier family 18 member A2)
- MRAS (muscle RAS oncogene homolog)
- GSR (glutathione-disulfide reductase)
- SLC30A2 (solute carrier family 30 member 2)
- PPARA (peroxisome proliferator activated receptor alpha)
- SLC30A4 (solute carrier family 30 member 4)
- CHUK (component of inhibitor of nuclear factor kappa B kinase complex)
- TUBB4A (tubulin beta 4A class IVa)
- PPP2R1B (protein phosphatase 2 scaffold subunit Abeta)
- HGF (hepatocyte growth factor)
- ENO3 (enolase 3)
- EGF (epidermal growth factor)
- TP53 (tumor protein p53)
- CNTF (ciliary neurotrophic factor)
- EGFR (epidermal growth factor receptor)
- MAPK8 (mitogen-activated protein kinase 8)
- ACTB (actin beta)
- SLC6A3 (solute carrier family 6 member 3)
- ELK1 (ETS transcription factor ELK1)
- FOXO1 (forkhead box O1)
